Disease: Urofacial Syndrome 1
Species: Rattus norvegicus
Database: Rat Genome Database disease ontology annotations
Identifier: DOID:9006560
Synonyms: HPSE2-RELATED CONDITION; UFS1; UROFACIAL SYNDROME TYPE 1
Parent terms: is a urofacial syndrome
Evidence codes: ISO sequence orthology

Genes annotated directly (1):
- Hpse2 (heparanase 2 (inactive)): ISO from OMIM; ISO from ClinVar PMID:16199547
